hsa-miR-1250-5p
Homo sapiens, Enrichr library miRTarBase 2017

Set type: experimentally supported targets of a microRNA
Resource: http://mirtarbase.mbc.nctu.edu.tw/

Genes (15):
- ANKRD33B (ankyrin repeat domain 33B)
- ATP1A1 (ATPase Na+/K+ transporting subunit alpha 1)
- DNAAF3 (dynein axonemal assembly factor 3)
- ELFN2 (extracellular leucine rich repeat and fibronectin type III domain containing 2)
- GMEB2 (glucocorticoid modulatory element binding protein 2)
- GNB1L (G protein subunit beta 1 like)
- PNRC1 (proline rich nuclear receptor coactivator 1)
- POU3F3 (POU class 3 homeobox 3)
- RAN (RAN, member RAS oncogene family)
- RPS2 (ribosomal protein S2)
- RPS8 (ribosomal protein S8)
- SLC67A1-AS (SLC67A1 antisense RNA)
- TMUB1 (transmembrane and ubiquitin like domain containing 1)
- TPGS1 (tubulin polyglutamylase complex subunit 1)
- ZNF790 (zinc finger protein 790)
